FGF14
Homo sapiens, miEAA, miRTarBase mature

microRNAs (9):
- hsa-miR-6867-5p
- hsa-miR-5010-3p
- hsa-miR-4455
- hsa-miR-147a
- hsa-miR-223-5p
- hsa-miR-6818-5p
- hsa-miR-574-5p
- hsa-miR-511-3p
- hsa-miR-8068
